monoatomic cation homeostasis
Xenopus laevis, Gene Ontology annotations

Any process involved in the maintenance of an internal steady state of monoatomic cations within an organism or cell. Monatomic cations (also called simple cations) are cations consisting of exactly one atom.

Identifier: GO:0055080
Parent terms: is a monoatomic ion homeostasis
Child terms with annotated genes: regulation of pH (13); magnesium ion homeostasis (4); intracellular monoatomic cation homeostasis (54); copper ion homeostasis (3); calcium ion homeostasis (28); potassium ion homeostasis (2); sodium ion homeostasis (5); multicellular organismal-level iron ion homeostasis (1)
Aspect: biological process
Evidence codes: IEA electronic annotation

Genes annotated directly (1):
- fbxl5.L (F-box and leucine-rich repeat protein 5 L homeolog): acts upstream of or within, IEA

Further genes annotated to more specific terms (76):
- app.L (amyloid beta precursor protein L homeolog)
- atp13a2.L (ATPase cation transporting 13A2 L homeolog)
- atp1a1.L (ATPase Na+/K+ transporting subunit alpha 1 L homeolog)
- atp1b1.S (ATPase Na+/K+ transporting subunit beta 1 S homeolog)
- atp2c1.L (ATPase, Ca++ transporting, type 2C, member 1 L homeolog)
- atp2c1.S (ATPase, Ca++ transporting, type 2C, member 1 S homeolog)
- bola2B.L (bolA family member 2B L homeolog)
- calb1.L (calbindin 1 L homeolog)
- calb1.S (calbindin 1 S homeolog)
- casr.S (calcium-sensing receptor S homeolog)
- ccdc47.L (coiled-coil domain containing 47 L homeolog)
- ccdc47.S (coiled-coil domain containing 47 S homeolog)
- cd40.L (CD40 molecule, TNF receptor superfamily member 5 L homeolog)
- cd40.S (CD40 molecule, TNF receptor superfamily member 5 S homeolog)
- cftr.L (cystic fibrosis transmembrane conductance regulator L homeolog)
- cnnm1.L (cyclin and CBS domain divalent metal cation transport mediator 1 L homeolog)
- cnnm2.L (cyclin and CBS domain divalent metal cation transport mediator 2 L homeolog)
- cnnm2.S (cyclin and CBS domain divalent metal cation transport mediator 2 homeolog S)
- cnnm4.L (cyclin and CBS domain divalent metal cation transport mediator 4 L homeolog)
- commd1.L (copper metabolism domain containing 1 L homeolog)
- cybrd1.L (cytochrome b reductase 1 L homeolog)
- fth1.2.L (ferritin, heavy polypeptide 1, gene 2 L homeolog)
- fth1.L (ferritin, heavy polypeptide 1, gene 1 L homeolog)
- fth1.S (ferritin, heavy polypeptide 1, gene 1 S homeolog)
- fthi.S (ferritin heavy chain 1 S homeolog)
- fxn.L (frataxin L homeolog)
- gcm2.S (glial cells missing homolog 2 S homeolog)
- hamp2.L (hepcidin antimicrobial peptide 2 L homeolog)
- ireb2.L (iron responsive element binding protein 2 L homeolog)
- kcnk16.L (potassium channel, two pore domain subfamily K, member 16 L homeolog)
- letm1.L (leucine zipper-EF-hand containing transmembrane protein 1 L homeolog)
- letm1.S (leucine zipper-EF-hand containing transmembrane protein 1 S homeolog)
- mcu.L (mitochondrial calcium uniporter L homeolog)
- mcu.S (mitochondrial calcium uniporter S homeolog)
- mcub.L (mitochondrial calcium uniporter dominant negative beta subunit L homeolog)
- mcub.S (mitochondrial calcium uniporter dominant negative beta subunit S homeolog)
- MGC76132.L (Ferritin, lower subunit (Ferritin L) L homeolog)
- ncoa4.L (nuclear receptor coactivator 4 L homeolog)
- ncoa4.S (nuclear receptor coactivator 4 S homeolog)
- pdzd8.S (PDZ domain containing 8 S homeolog)
- rgn.L (regucalcin L homeolog)
- ryr1.L (ryanodine receptor 1 (skeletal) L homeolog)
- ryr3.L (ryanodine receptor 3 L homeolog)
- scara5.S (scavenger receptor class A member 5 S homeolog)
- scnn1a.L (sodium channel, non voltage gated 1 alpha subunit L homeolog)
- scnn1b.L (sodium channel, non voltage gated 1 beta subunit L homeolog)
- scnn1g.L (sodium channel, non voltage gated 1 gamma subunit L homeolog)
- sco2.S (synthesis of cytochrome C oxidase 2 S homeolog)
- slc30a5.L (solute carrier family 30 (zinc transporter), member 5 L homeolog)
- slc30a5.S (solute carrier family 30 (zinc transporter), member 5 S homeolog)
- slc30a7.L (solute carrier family 30 (zinc transporter), member 7 L homeolog)
- slc30a7.S (solute carrier family 30 (zinc transporter), member 7 S homeolog)
- slc30a9.S (solute carrier family 30 (zinc transporter), member 9 S homeolog)
- slc39a9.L (solute carrier family 39 member 9 L homeolog)
- slc39a9.S (solute carrier family 39 member 9 S homeolog)
- slc7a11.L (solute carrier family 7 member 11 L homeolog)
- slc7a11.S (solute carrier family 7 member 11 S homeolog)
- slc9a1.L (solute carrier family 9 member 1 L homeolog)
- slc9a1.S (solute carrier family 9 member 1 S homeolog)
- slc9a4.L (solute carrier family 9 member A4 L homeolog)
- slc9a4.S (solute carrier family 9 member A4 S homeolog)
- slc9a5.L (solute carrier family 9 member A5 L homeolog)
- slc9a6.L (solute carrier family 9, subfamily A (NHE6, cation proton antiporter 6), member 6 L homeolog)
- slc9a7.L (solute carrier family 9 member A7 L homeolog)
- slc9a7.S (solute carrier family 9 member A7 S homeolog)
- slc9a8.S (solute carrier family 9 member 8 S homeolog)
- slc9a9.L (solute carrier family 9, subfamily A (NHE9, cation proton antiporter 9), member 9 L homeolog)
- smdt1.L (single-pass membrane protein with aspartate-rich tail 1 L homeolog)
- smdt1.S (single-pass membrane protein with aspartate-rich tail 1 S homeolog)
- stim2.S (stromal interaction molecule 2 S homeolog)
- tfrc.L (transferrin receptor L homeolog)
- tfrc.S (transferrin receptor S homeolog)
- tmco1.S (transmembrane and coiled-coil domains 1 S homeolog)
- tnfrsf11a.L (tumor necrosis factor receptor superfamily member 11a L homeolog)
- wfs1.L (Wolfram syndrome 1 (wolframin) L homeolog)
- wfs1.S (Wolfram syndrome 1 (wolframin) S homeolog)
